# leading strand elongation

Organism: Candida albicans SC5314
Source: Gene Ontology annotations
Aspect: biological process
Evidence codes: IBA biological aspect of ancestor

The process in which an existing DNA strand is extended continuously in a 5' to 3' direction by activities including the addition of nucleotides to the 3' end of the strand, complementary to an existing template, as part of DNA replication. Leading strand elongation proceeds in the same direction as the replication fork.

Genes annotated directly: involved in, IBA (4):
DPB4, POL30, POL1, POL2

Identifier: GO:0006272
Parent terms: is a DNA strand elongation involved in DNA replication
Child terms with annotated genes: mitotic DNA replication leading strand elongation (1)
